GO term: glycoprotein metabolic process
Species: Mus musculus
Database: Gene Ontology annotations
Description: The chemical reactions and pathways involving glycoproteins, a protein that contains covalently bound glycose (i.e. monosaccharide) residues; the glycose occurs most commonly as oligosaccharide or fairly small polysaccharide but occasionally as monosaccharide.
Identifier: GO:0009100
Synonyms: glycoprotein metabolism
Parent terms: is a protein metabolic process; is a carbohydrate derivative metabolic process
Child terms with annotated genes: proteoglycan metabolic process (98); glycoprotein catabolic process (41); protein deglycosylation (10); glycoprotein biosynthetic process (273); elastin metabolic process (5)
Aspect: biological process
Further genes annotated only to more specific terms: 319
Evidence codes: IBA biological aspect of ancestor; IDA direct assay; IEA electronic annotation; IMP mutant phenotype; ISO sequence orthology; ISS sequence or structural similarity

Genes annotated directly (14):
- Asgr2 (asialoglycoprotein receptor 2): acts upstream of or within, IMP PMID:7961705
- Erp44 (endoplasmic reticulum protein 44): involved in, ISS; IEA; ISO
- Gmppa (GDP-mannose pyrophosphorylase A): acts upstream of or within, IMP PMID:33755596
- Large1 (LARGE xylosyl- and glucuronyltransferase 1): acts upstream of or within, IMP PMID:12140558
- Man1a2 (mannosidase, alpha, class 1A, member 2): acts upstream of or within, IMP (occurs in columnar/cuboidal epithelial cell; occurs in bronchus epithelium) PMID:17121831; IMP (occurs in columnar/cuboidal epithelial cell; occurs in bronchiole epithelium) PMID:17121831
- Mfsd8 (major facilitator superfamily domain containing 8): acts upstream of or within, IMP PMID:27654426
- Naglu (alpha-N-acetylglucosaminidase (Sanfilippo disease IIIB)): acts upstream of or within, IMP PMID:25267636
- Oga (O-GlcNAcase): involved in, IBA
- Pcsk6 (proprotein convertase subtilisin/kexin type 6): involved in, IEA; ISO
- Porcn (porcupine O-acyltransferase): acts upstream of or within, IDA PMID:10866835
- St6galnac3 (ST6 (alpha-N-acetyl-neuraminyl-2,3-beta-galactosyl-1,3)-N-acetylgalactosaminide alpha-2,6-sialyltransferase 3): involved in, IEA; ISO
- St6galnac6 (ST6 (alpha-N-acetyl-neuraminyl-2,3-beta-galactosyl-1,3)-N-acetylgalactosaminide alpha-2,6-sialyltransferase 6): involved in, ISO
- St8sia3 (ST8 alpha-N-acetyl-neuraminide alpha-2,8-sialyltransferase 3): involved in, IEA; ISO
- St8sia6 (ST8 alpha-N-acetyl-neuraminide alpha-2,8-sialyltransferase 6): involved in, IDA PMID:11980897
